Organism: Homo sapiens
Source: Harmonizome dataset HMDB Metabolites of Enzymes
Set type: metabolite
Association: protein-metabolite associations by manual literature curation
Measurement: association by literature curation

Genes (34):
APOA1, APOA4, APOA5, APOB, APOC3, APOE, CD36, CEL, CES1, CETP, CPT1A, CPT1B, CPT2, DGAT1, DGAT2, LIPA, LIPC, LIPE, LIPF, LIPG, LPL, MGLL, MOGAT1, MOGAT2, MOGAT3,
MTTP, P4HB, PLB1, PNLIP, PNLIPRP1, PNLIPRP2, PNPLA3, PNPLA4, SLC27A1

Gene list: TG(22:0/18:3(9Z,12Z,15Z)/20:4(5Z,8Z,11Z,14Z))
Link: http://www.hmdb.ca/metabolites/HMDB46845
